Gene set: ZNF460-AS1
Species: Homo sapiens
Database: Enrichr library lncHUB lncRNA Co-Expression
Set type: genes whose expression correlates most with the named gene across public RNA-seq samples
Resource: https://amp.pharm.mssm.edu/lnchub/

Genes (100):
- ANKS3 (ankyrin repeat and sterile alpha motif domain containing 3)
- ARIH2OS (ARIH2 opposite strand lncRNA)
- ARL16 (ARF like GTPase 16)
- ATP6AP1L (ATPase H+ transporting accessory protein 1 like (pseudogene))
- BRICD5 (BRICHOS domain containing 5)
- C10orf143 (chromosome 10 open reading frame 143)
- C19orf18 (chromosome 19 open reading frame 18)
- C3orf62 (chromosome 3 open reading frame 62)
- CDK5RAP3 (CDK5 regulatory subunit associated protein 3)
- CDPF1 (cysteine rich DPF motif domain containing 1)
- CENATAC (centrosomal AT-AC splicing factor)
- CHKB-CPT1B (CHKB-CPT1B readthrough (NMD candidate))
- CIAO3 (cytosolic iron-sulfur assembly component 3)
- COA5 (cytochrome c oxidase assembly factor 5)
- COQ4 (coenzyme Q4)
- DALRD3 (DALR anticodon binding domain containing 3)
- DMAP1 (DNA methyltransferase 1 associated protein 1)
- DNAJC4 (DnaJ heat shock protein family (Hsp40) member C4)
- DPH7 (diphthamide biosynthesis 7)
- DUSP28 (dual specificity phosphatase 28)
- DXO (decapping exoribonuclease)
- EME2 (essential meiotic structure-specific endonuclease subunit 2)
- EXD3 (exonuclease 3'-5' domain containing 3)
- FAU (FAU ubiquitin like and ribosomal protein S30 fusion)
- FMC1 (formation of mitochondrial complex V assembly factor 1)
- GATD1 (glutamine amidotransferase class 1 domain containing 1)
- GTF2IRD2 (GTF2I repeat domain containing 2)
- HEMK1 (HemK methyltransferase 1, mitochondrial release factors N(5)-glutamine)
- HEXD (hexosaminidase D)
- IL18BP (interleukin 18 binding protein)
- ING5 (inhibitor of growth family member 5)
- INO80B-WBP1 (INO80B-WBP1 readthrough (NMD candidate))
- INO80E (INO80 complex subunit E)
- IP6K2 (inositol hexakisphosphate kinase 2)
- KAT8 (lysine acetyltransferase 8)
- LRTOMT (leucine rich transmembrane and O-methyltransferase domain containing)
- LUC7L (LUC7 like)
- MIGA2 (mitoguardin 2)
- MZF1 (myeloid zinc finger 1)
- NDUFA3 (NADH:ubiquinone oxidoreductase subunit A3)
- NEIL1 (nei like DNA glycosylase 1)
- NICN1 (nicolin 1, tubulin polyglutamylase complex subunit)
- NPIPA5 (nuclear pore complex interacting protein family member A5)
- NPIPA7 (nuclear pore complex interacting protein family member A7)
- NPIPA8 (nuclear pore complex interacting protein family member A8)
- NPIPB7 (nuclear pore complex interacting protein family member B7)
- NPRL2 (NPR2 like, GATOR1 complex subunit)
- PAXX (PAXX non-homologous end joining factor)
- PCED1A (PC-esterase domain containing 1A)
- PET100 (PET100 cytochrome c oxidase chaperone)
- PJVK (pejvakin)
- PNKP (polynucleotide kinase 3'-phosphatase)
- PPP1R35 (protein phosphatase 1 regulatory subunit 35)
- PPP1R3E (protein phosphatase 1 regulatory subunit 3E)
- PRKRIP1 (PRKR interacting protein 1)
- PTOV1 (PTOV1 extended AT-hook containing adaptor protein)
- RHPN1 (rhophilin Rho GTPase binding protein 1)
- RNASEH2C (ribonuclease H2 subunit C)
- RPL14 (ribosomal protein L14)
- RPL18 (ribosomal protein L18)
- RPL24 (ribosomal protein L24)
- RPL34 (ribosomal protein L34)
- RPS11 (ribosomal protein S11)
- RSRP1 (arginine and serine rich protein 1)
- SAPCD1 (suppressor APC domain containing 1)
- SDR39U1 (short chain dehydrogenase/reductase family 39U member 1)
- SH2B1 (SH2B adaptor protein 1)
- SMDT1 (single-pass membrane protein with aspartate rich tail 1)
- SMIM11 (small integral membrane protein 11)
- SMIM11B
- SNRNP70 (small nuclear ribonucleoprotein U1 subunit 70)
- SPSB3 (splA/ryanodine receptor domain and SOCS box containing 3)
- TBC1D17 (TBC1 domain family member 17)
- THTPA (thiamine triphosphatase)
- TMA7 (translation machinery associated 7 homolog)
- TMEM42 (transmembrane protein 42)
- TMEM80 (transmembrane protein 80)
- TRPT1 (tRNA phosphotransferase 1)
- TTC32 (tetratricopeptide repeat domain 32)
- TTLL3 (tubulin tyrosine ligase like 3)
- TZMP1 (transition zone microprotein 1)
- U2AF1L4 (U2 small nuclear RNA auxiliary factor 1 like 4)
- UPF3A (UPF3A regulator of nonsense mediated mRNA decay)
- USP20 (ubiquitin specific peptidase 20)
- WASHC1 (WASH complex subunit 1)
- WBP1 (WW domain binding protein 1)
- YPEL1 (yippee like 1)
- ZBED11 (zinc finger BED-type containing 11)
- ZBTB48 (zinc finger and BTB domain containing 48)
- ZNF226 (zinc finger protein 226)
- ZNF419 (zinc finger protein 419)
- ZNF444 (zinc finger protein 444)
- ZNF446 (zinc finger protein 446)
- ZNF547 (zinc finger protein 547)
- ZNF580 (zinc finger protein 580)
- ZNF688 (zinc finger protein 688)
- ZNF692 (zinc finger protein 692)
- ZNF76 (zinc finger protein 76)
- ZNF789 (zinc finger protein 789)
- ZNF837 (zinc finger protein 837)
